# negative regulation of response to DNA damage stimulus

Organism: Homo sapiens
Source: miEAA, miRPathDB GO Biological process mature

microRNAs (17):
- hsa-miR-16-1-3p
- hsa-miR-124-3p
- hsa-miR-451a
- hsa-miR-1228-5p
- hsa-miR-138-5p
- hsa-miR-98-3p
- hsa-miR-126-3p
- hsa-miR-361-5p
- hsa-let-7g-3p
- hsa-miR-204-5p
- hsa-miR-497-5p
- hsa-miR-376c-3p
- hsa-miR-15b-5p
- hsa-miR-34a-5p
- hsa-miR-182-5p
- hsa-let-7a-2-3p
- hsa-miR-543
